Chromosome 1
Homo sapiens, miEAA, miRBase Chromosomes precursor

microRNAs (156):
hsa-mir-6734, hsa-mir-1182, hsa-mir-5087, hsa-mir-6731, hsa-mir-6127, hsa-mir-942, hsa-mir-5585, hsa-mir-12132, hsa-mir-3916, hsa-mir-378f, hsa-mir-4711, hsa-mir-1976, hsa-mir-4422, hsa-mir-765, hsa-mir-4251, hsa-mir-6735, hsa-mir-557, hsa-mir-3119-1, hsa-mir-6730, hsa-mir-4426, hsa-mir-4254, hsa-mir-3620, hsa-mir-6736, hsa-mir-1278, hsa-mir-488,
hsa-mir-4427, hsa-mir-5698, hsa-mir-6728, hsa-mir-4753, hsa-mir-921, hsa-mir-429, hsa-mir-5008, hsa-mir-6068, hsa-mir-3124, hsa-mir-1256, hsa-mir-199a-2, hsa-mir-6733, hsa-mir-6727, hsa-mir-4252, hsa-mir-4420, hsa-mir-4255, hsa-mir-760, hsa-mir-181b-1, hsa-mir-190b, hsa-mir-3119-2, hsa-mir-200b, hsa-mir-3917, hsa-mir-4253, hsa-mir-1231, hsa-mir-1290,
hsa-mir-4632, hsa-mir-4781, hsa-mir-194-1, hsa-mir-6739, hsa-mir-5187, hsa-mir-214, hsa-mir-4423, hsa-mir-101-1, hsa-mir-5191, hsa-mir-6740, hsa-mir-8083, hsa-mir-6738, hsa-mir-4428, hsa-mir-1262, hsa-mir-320b-2, hsa-mir-215, hsa-mir-548ac, hsa-mir-4257, hsa-mir-6859-1, hsa-mir-3675, hsa-mir-5584, hsa-mir-6726, hsa-mir-12133, hsa-mir-1843, hsa-mir-3121,
hsa-mir-4259, hsa-mir-6769b, hsa-mir-9-1, hsa-mir-34a, hsa-mir-4421, hsa-mir-7156, hsa-mir-4418, hsa-mir-3671, hsa-mir-186, hsa-mir-3115, hsa-mir-4695, hsa-mir-6729, hsa-mir-29b-2, hsa-mir-5697, hsa-mir-553, hsa-mir-4425, hsa-mir-1537, hsa-mir-1302-2, hsa-mir-4256, hsa-mir-6732, hsa-mir-4671, hsa-mir-92b, hsa-mir-554, hsa-mir-3116-1, hsa-mir-6742,
hsa-mir-3120, hsa-mir-6077, hsa-mir-181a-1, hsa-mir-5581, hsa-mir-556, hsa-mir-3117, hsa-mir-30c-1, hsa-mir-6808, hsa-mir-4258, hsa-mir-4260, hsa-mir-664a, hsa-mir-3605, hsa-mir-11399, hsa-mir-7856, hsa-mir-4654, hsa-mir-30e, hsa-mir-320b-1, hsa-mir-4794, hsa-mir-1255b-2, hsa-mir-552, hsa-mir-200a, hsa-mir-12116, hsa-mir-135b, hsa-mir-6741, hsa-mir-6859-2,
hsa-mir-6878, hsa-mir-1295b, hsa-mir-555, hsa-mir-6084, hsa-mir-7852, hsa-mir-761, hsa-mir-1295a, hsa-mir-4689, hsa-mir-29c, hsa-mir-197, hsa-mir-2682, hsa-mir-6079, hsa-mir-3122, hsa-mir-3972, hsa-mir-6737, hsa-mir-7846, hsa-mir-4735, hsa-mir-137, hsa-mir-3658, hsa-mir-6500, hsa-mir-4677, hsa-mir-4424, hsa-mir-4684, hsa-mir-3123, hsa-mir-4666a,
hsa-mir-3659, hsa-mir-3116-2, hsa-mir-12136, hsa-mir-205, hsa-mir-4742, hsa-mir-551a
